THRA (thyroid hormone receptor alpha)
Homo sapiens, ChEA3 tissue library, osteoblast

Content: genes co-expressed with the factor in samples of this tissue

Co-expressed genes (299):
CDC20P1, C1R, ADAM33, CTDSP2, FAXDC2, ZFP36, FBLN1, C1S, MTSS2, ZFP36L2, PTK2B, CEBPD, ZFP36L1, HR, ITPKC, SLC40A1, PIK3R1, SLC38A4, SYPL2, IFITM2, FBLN5, IGFBP4, SLC9A9, ZBTB16, ACVRL1,
NR1H3, POM121L3P, CBX6, GLUL, LDB1, SEMA3B, SNCAIP, EDNRB, SMPDL3A, SELENBP1, CCDC102A, PISD, RAB3D, METTL25B, ADGRD1, FBLN2, ACSS1, SIX5, ANTXR1, ISL2, NYNRIN, CFAP126, DAB1, HSD17B1P1, SVEP1,
STOM, BOC, MAOA, RGCC, MTHFR, NFIA, SOD3, ZCCHC24, BTBD2, ADGRA2, PTPRU, GPR153, DPT, LTBP4, GDPD5, CYP27A1, HEXD, CLDN7, CSF1, PDK4, POM121L9P, SKOR1, IRS2, OBSL1, OSR2,
CBX7, ADM, TMT1A, CFD, PLEKHA6, ADCY3, FAM167B, PER1, SLC10A6, CD81, PLCD3, MLLT6, FOXF2, MASP1, TNFSF12, CYP7B1, CEBPB, EPHB6, C1RL, TBKBP1, CLU, TCIM, GAS1, RP11-78F17.3, SOCS1,
OLFM4, RIPOR3, SLC26A6, RASL11A, F10, ALDH1A1, WEE1, AVIL, XPC, AC234582.2, CRTC1, TBX4, KLF15, ADH1B, C10orf105, TMEM98, PNMA8B, AKT2, ADH1A, SCN1B, OAF, APOD, SIM1, CAT, TWIST2,
ROM1, GALNT15, CD7, FOXF1, PDZRN3, ATXN7L2, HOXD11, MAML3, RP11-106M3.2, FCGRT, NID1, STAT5B, AC114755.3, ZNF519P3, IFITM3, SECTM1, POM121L1P, ITPKB, NATD1, PRRT2, HECW1, SALL1, SOD2, CAPN3, MARCHF10,
RPL36A-HNRNPH2, CSDC2, C3, BRINP2, ACBD4, DKK1, PRIMA1, TSPOAP1, CRABP1, SRRM3, ATP8B4, TLE1, MKX, TBX5, GLI3, RGMA, TNS2, MEIS1, BHLHE22, IRAK3, CST3, TOB2, LMTK3, PGM5P4, S1PR3,
SFRP1, C1QTNF7, TWIST1, DCN, YPEL3, RP11-162P23.2, CLIC6, RSPO1, IL1R1, PEX6, SGCE, TNFRSF1A, TMEM79, HOXD10, APCDD1, SLC7A7, CHKB-CPT1B, EEPD1, SAA2-SAA4, JAK3, CHRDL1, RSPO3, GRIA1, LY75-CD302, CDIPT,
HDAC7, FMO4, COL16A1, MAP3K12, PGS1, C1QTNF1, SERPING1, LITAF, CD79B, MAB21L1, FAM110B, PPARG, PTCH1, PLA2G6, TNFAIP2, DENND2B, RP13-88F20.1, CACNB2, ANO4, SLC35E2B, TNRC18, POR, SLC27A3, PRSS59P, TNFSF13B,
ZHX2, ANGPTL2, GJD3, FRAT1, CHRM2, BTN3A1, REXO1L2P, NUMA1, VILL, ARAP1, RP3-509I19.1, POM121L7P, ELANE, TRANK1, CPXM2, LINC02572, TNS3, PLXNB1, CIMAP1B, IRF2BPL, SPIDR, CYP19A1, RASL11B, PRR5, GABARAPL1,
GAA, MYLKP1, ACKR4, MFAP4, PCED1A, OPRL1, YPEL4, TBC1D17, STAT3, PLXNC1, STAT5A, PNPLA7, EIF4BP2, PGM5, PPARGC1A, GLDN, OR7E4P, AC069368.3, TTTY25P, ZFP41, LGALS9, LAMB2, TDRD10, CFB, COQ8B,
BCL6, ADHFE1, GSTM5, PLD3, TMEM240, LPIN3, PDE4A, HSD11B1, SSPOP, RASL12, GBP2, RP11-574F21.3, GGTLC4P, KCNIP2, MEIS3, SRPX, STK11, SNX19P2, UNC93B1, C14orf93, PDZK1IP1, GPRC5B, ARHGEF25, NAPRT
